# SPI1 23547873 ChIP-Seq NB4 Human

Organism: Homo sapiens
Source: Enrichr library ChEA 2022
Set type: target genes near binding peaks of a transcription factor in ChIP experiments
Resource: https://maayanlab.cloud/chea3/

Genes (2723):
AAAS, AAMP, AASDHPPT, AATF, ABCB7, ABCC5, ABCD1, ABCD4, ABCG1, ABHD16B, ABI1, ABI3, ABL2, ABLIM1, ABR, ABRACL, ABT1, ACAA2, ACAD10, ACAP2, ACBD5, ACCS, ACP6, ACSF2, ACSL1,
ACSL3, ACSL5, ACTA2, ACTG2, ACTL6A, ACTN4, ACTR1A, ACTR2, ACTR3, ACVR1, ACYP2, ADAM10, ADAM28, ADAMTSL5, ADNP, ADORA3, ADPRM, ADRB2, ADSL, AEBP1, AFG2B, AFTPH, AGA, AGGF1, AGPAT1,
AGPAT4, AGPS, AGTPBP1, AHCY, AHCYL1, AHCYL2, AIF1, AIFM1, AIP, AKAP10, AKAP11, AKAP7, AKIRIN1, AKIRIN2, AKR1A1, ALAS1, ALCAM, ALDH3B1, ALDOA, ALG1, ALKBH3, ALKBH8, ALOX5, ALOX5AP, AMDHD2,
AMIGO2, AMPD2, AMPD3, ANAPC10, ANAPC15, ANAPC5, ANGEL2, ANGPTL2, ANGPTL6, ANKHD1, ANKLE1, ANKLE2, ANKRD13A, ANKRD2, ANKRD22, ANKRD24, ANKRD28, ANKRD40, ANKRD42, ANKRD44, ANKS6, ANLN, ANO6, ANP32B, ANPEP,
ANTXR2, ANXA1, ANXA4, AOAH, AP1B1, AP1S2, AP2A1, AP2M1, AP4E1, APBB1IP, APEH, APEX2, APH1A, APOBEC1, APOBR, APOC2, APOC4, APOLD1, APPL1, APPL2, AQP2, AQP3, AQP6, AQR, ARAP1,
ARAP2, ARAP3, ARF4, ARF6, ARFGEF1, ARHGAP1, ARHGAP12, ARHGAP18, ARHGAP22, ARHGAP25, ARHGAP27, ARHGAP30, ARHGAP31, ARHGAP4, ARHGAP9, ARHGDIB, ARHGEF2, ARHGEF40, ARID3B, ARID4A, ARID5A, ARL11, ARL2BP, ARL5A, ARL5C,
ARL6IP1, ARL6IP4, ARMC5, ARMC9, ARPC1A, ARPC1B, ARPC2, ARPC3, ARPC4, ARPC5, ARPP19, ARRB1, ARRB2, ARRDC2, ARSB, ARSG, ASB7, ASCC2, ASL, ASPHD2, ASTE1, ASXL1, ASXL2, ATAD3B, ATAT1,
ATCAY, ATF1, ATG12, ATG16L2, ATG5, ATG7, ATL1, ATP1A1, ATP2A3, ATP2C1, ATP6V0B, ATP6V0D1, ATP6V1A, ATP6V1D, ATP6V1E1, ATP6V1H, ATP8B2, ATP8B4, ATXN2L, ATXN7L1, ATXN7L3B, AUNIP, AURKAIP1, AVEN, AVIL,
AVP, AXDND1, AZI2, AZIN1, B2M, B3GALT4, B4GALT1, B4GALT6, BACH1, BAG1, BAG4, BAG5, BAG6, BANF1, BATF, BBIP1, BBS10, BCAN, BCDIN3D, BCL11A, BCL2A1, BCL2L1, BCL2L11, BDKRB2, BECN1,
BET1L, BFAR, BFSP1, BHLHE40, BHLHE41, BID, BIN2, BIRC2, BIRC3, BIRC6, BLCAP, BLOC1S6, BMF, BMP1, BNC2, BNIP3L, BOD1L1, BPI, BRCA2, BRD2, BRI3BP, BRK1, BROX, BRPF1, BRWD1,
BSG, BSPRY, BTBD10, BTBD3, BTF3, BTF3L4, BTG1, BTK, BTN2A1, BTNL8, BUB1B, BUD13, BZW1, BZW2, C1D, C1QA, C1QB, C1QC, C2CD2, C2CD2L, C5AR1, CA11, CA13, CA8, CAB39,
CAGE1, CALCOCO1, CALML4, CAMK1D, CAMKK2, CAMKV, CAMP, CAND1, CAND2, CANT1, CAPN10, CAPN3, CAPZA1, CAPZA2, CARD8, CARD9, CARHSP1, CASC3, CASP2, CASP7, CASP8, CASP8AP2, CAT, CBFA2T3, CBL,
CBR4, CBX3, CBX8, CC2D1B, CCDC116, CCDC126, CCDC13, CCDC22, CCDC33, CCDC62, CCDC7, CCDC71, CCDC77, CCDC83, CCDC88B, CCL1, CCL24, CCL4, CCM2, CCNB1, CCNDBP1, CCNG1, CCNI, CCNL1, CCNT1,
CCNT2, CCP110, CCR1, CCR7, CCRL2, CCT4, CCT5, CCT8, CD101, CD14, CD163, CD207, CD22, CD244, CD248, CD274, CD300A, CD300C, CD300LB, CD300LF, CD320, CD33, CD37, CD46, CD52,
CD53, CD55, CD59, CD68, CD72, CD84, CD86, CD93, CD99L2, CDC14A, CDC37L1, CDC40, CDC42, CDC42SE1, CDC5L, CDCA5, CDH17, CDHR2, CDK11B, CDK19, CDK5RAP3, CDK7, CDK8, CDKL3, CDKN1A,
CDKN2AIP, CDT1, CDYL, CEACAM21, CEBPB, CEBPE, CELF2, CENPB, CENPF, CENPO, CENPP, CEP135, CEP164, CEP350, CEP44, CEP55, CEP63, CEP68, CEP95, CERS6, CES1, CES2, CFAP263, CFD, CFP,
CGN, CHCHD10, CHCHD2, CHCHD4, CHCHD5, CHD7, CHD8, CHD9, CHEK1, CHEK2, CHGA, CHMP1B, CHMP2B, CHMP4A, CHORDC1, CHPF2, CHPT1, CHST11, CHST14, CHURC1-FNTB, CIB1, CISD1, CIT, CITED2, CIZ1,
CKAP2, CKS1B, CKS2, CLASRP, CLC, CLDN12, CLDND1, CLEC10A, CLEC11A, CLIC1, CLINT1, CLIP1, CLK2, CLNK, CLNS1A, CLP1, CLTA, CLTB, CLTC, CMAS, CMC1, CMC2, CMPK1, CMTM6, CMTM8,
CNDP2, CNN2, CNOT10, CNOT2, CNOT8, CNPPD1, CNPY3, CNR2, CNST, CNTLN, COA5, COG6, COMMD10, COMMD3, COMMD6, COMMD9, COMT, COPG2, COPS3, COPS7A, COPS7B, COQ10A, COQ9, CORO1A, CORO1C,
COTL1, COX14, COX16, COX18, COX20, COX8A, CPD, CPEB2, CPEB3, CPEB4, CPED1, CPLX2, CPOX, CPQ, CPSF4L, CPT2, CPXM1, CRADD, CRCP, CREB1, CREB3, CREM, CRHR1, CRTAP, CRYBB3,
CRYL1, CS, CSAD, CSE1L, CSF1R, CSF2RB, CSK, CSNK1A1, CSNK1G1, CSNK1G3, CSNK2B, CSTF2, CTBP2, CTBS, CTCF, CTDNEP1, CTF1, CTNNBL1, CTSC, CTSG, CTSS, CTSZ, CTTN, CTU1, CTXN1,
CUEDC1, CUEDC2, CUL3, CUL4B, CUL7, CWC15, CWC22, CXCR2, CXCR3, CXXC1, CXXC5, CYB5R1, CYB5R4, CYBA, CYBRD1, CYP2E1, CYP4F3, CYP4F8, CYTH4, DAD1, DAGLA, DAPP1, DAZAP1, DBF4B, DBP,
DBR1, DCAF12, DCAF13, DCAF16, DCAF17, DCAF7, DCBLD1, DCLRE1B, DCLRE1C, DCP2, DCPS, DCTN1, DCTN4, DCTN5, DCXR, DDHD1, DDOST, DDX17, DDX18, DDX20, DDX21, DDX24, DDX3X, DDX50, DDX55,
DDX59, DDX60L, DEF6, DENND1B, DENND1C, DENND3, DENND4B, DEPDC5, DEPDC7, DERL3, DET1, DFFA, DGKG, DGKZ, DGUOK, DHCR24, DHDDS, DHRS9, DHX15, DHX34, DHX35, DHX36, DHX8, DHX9, DIAPH2,
DIMT1, DISC1, DIXDC1, DMTF1, DMXL2, DNAI2, DNAJA1, DNAJA2, DNAJB11, DNAJB13, DNAJB6, DNAJC13, DNAJC25-GNG10, DNAJC3, DNAJC5, DNAJC7, DNAJC9, DNAL4, DNASE1L1, DNASE2, DNM1L, DNM2, DNMT1, DNMT3A, DNTTIP1,
DNTTIP2, DOCK11, DOCK2, DOCK5, DOCK8, DOK3, DOK7, DPEP2, DPP8, DQX1, DRC4, DTL, DTX1, DUSP1, DUSP2, DUSP5, DUSP6, DYNC1I1, DYNC1I2, E2F1, E2F3, E2F4, E2F8, EAPP, EBAG9,
EBI3, EBNA1BP2, ECE1, ECE2, ECHDC1, ECI2, EDARADD, EEA1, EED, EEF2K, EEIG2, EEPD1, EFCAB5, EFCAB7, EFHD2, EFR3B, EFTUD2, EHBP1, EHBP1L1, EHD1, EID1, EIF1B, EIF2B1, EIF2B3, EIF2B5,
EIF2S3, EIF3A, EIF3D, EIF3G, EIF3K, EIF3M, EIF4A1, EIF4A3, EIF4B, EIF4E2, EIF4EBP1, EIF4EBP2, EIF4ENIF1, EIF4G3, EIF5, EIF5A, EIF6, ELF1, ELF4, ELK3, ELMO1, ELOVL1, ELOVL3, ELOVL5, ELOVL6,
ELP2, ELP3, ELP5, EMC3, EMC9, EME2, EMG1, EMILIN2, EML2, EMP3, ENDOV, EP400, EPB41, EPHX3, EPN1, EPS8L1, ERAP2, ERCC3, ERCC5, ERLIN2, ERP29, ERV3-1, ESCO1, ETAA1, ETF1,
ETFA, ETS2, ETV3L, ETV5, EXD2, EXOC3L2, EXOC7, EXOSC1, EXOSC3, EXOSC4, EXOSC8, EXOSC9, EZR, F11R, F2RL3, F9, FABP6, FAF1, FAM110A, FAM111A, FAM120AOS, FAM120B, FAM120C, FAM180B, FAM204A,
FAM20B, FAM217B, FAM219A, FAM220A, FAM227B, FAM32A, FAM50B, FAM76B, FAM90A1, FAM9C, FANCG, FANCI, FARSB, FASTKD1, FASTKD4, FBLN2, FBN2, FBRSL1, FBXL12, FBXL17, FBXO11, FBXO24, FBXO28, FBXO34, FBXO38,
FBXW4, FBXW7, FBXW9, FCAR, FCER1G, FCER2, FCGR2A, FCHO1, FCHO2, FCN1, FDXR, FEN1, FERMT1, FERMT3, FES, FGD2, FGF4, FGF5, FGFR1OP2, FGGY, FGR, FIBP, FKBP4, FLI1, FLII,
FLNC, FLVCR2, FMNL1, FNBP4, FNTA, FOS, FOXD2, FOXN2, FOXO1, FOXP1, FPGT-TNNI3K, FRAT1, FRAT2, FRMD8, FSCN3, FTL, FUBP1, FUCA1, FUOM, FURIN, FUT6, FUT7, FUT8, FYCO1, FYRD1,
G2E3, G3BP1, G6PC3, GAB3, GABARAP, GADD45A, GAK, GALE, GALK1, GALNT3, GALNT4, GALNT7, GALR2, GAPT, GAPVD1, GATA2, GATAD2A, GBF1, GBGT1, GCAT, GCC2, GDPD5, GFM2, GGA1, GGCT,
GGPS1, GGT1, GHRL, GIMAP4, GIMAP5, GIMAP6, GIMAP8, GIN1, GIT2, GJB6, GJC3, GLIPR1, GLRX, GLS, GLT8D1, GLTP, GLUD1, GLYCTK, GM2A, GMEB1, GMFG, GMIP, GMPPA, GMPPB, GMPR2,
GNAI2, GNAI3, GNAT1, GNB2, GNG2, GNG5, GNL2, GOLGA1, GOLGA7, GOLGB1, GOLIM4, GOLPH3, GORAB, GORASP2, GOT1, GP5, GPA33, GPBP1L1, GPC5, GPN1, GPN2, GPNMB, GPR107, GPR108, GPR137B,
GPR137C, GPR160, GPR162, GPR19, GPR55, GPR84, GPSM3, GPX3, GRAMD1C, GRB2, GREB1, GRHPR, GRIK3, GRIPAP1, GRSF1, GRWD1, GSK3B, GSN, GSTO1, GTF2A2, GTF2E2, GTF2F1, GTF2F2, GTF2H1, GTF2H4,
GTF3A, GTPBP10, GTPBP4, GTSF1, GUCY2D, HADHA, HARBI1, HAT1, HAUS3, HAVCR2, HAX1, HCLS1, HCST, HDAC2, HDDC2, HDDC3, HEATR3, HEBP2, HECTD1, HEPH, HERC1, HERPUD1, HERPUD2, HES3, HEXB,
HGF, HGS, HIGD2A, HIGD2B, HINT1, HIP1, HIPK1, HIVEP2, HK2, HK3, HLA-DMA, HLA-DQA2, HMBOX1, HMGB1, HMGCS1, HMGN1, HNRNPA0, HNRNPC, HNRNPD, HNRNPF, HNRNPH1, HNRNPH2, HNRNPL, HNRNPUL1, HOMER1,
HOOK3, HOPX, HOXA1, HPS4, HPSE, HRH1, HRH2, HS3ST3B1, HSBP1, HSD17B11, HSP90AA1, HSPA8, HSPB1, HSPBP1, HSPD1, HSPH1, HTR4, HTRA3, HTT, HVCN1, IBA57, ICA1L, ICAM1, ICAM3, ID3,
IDH3B, IER2, IER5, IFIH1, IFIT2, IFITM1, IFITM2, IFNAR1, IFNGR2, IFT122, IFT88, IGF2BP1, IGF2BP3, IGF2R, IGFBP2, IGFBP7, IGFLR1, IGSF3, IKBKB, IKBKE, IKBKG, IKZF1, IKZF3, IKZF4, IL10,
IL16, IL18BP, IL18RAP, IL1B, IL1R2, IL21R, IL27, IL4, IL6R, IL7R, ILK, ILKAP, IMP3, INCENP, ING1, ING2, INPP5D, INSIG1, INTS4, INTS6, IPCEF1, IPO4, IPO8, IQGAP1, IQGAP2,
IRAK1, IRAK4, IREB2, IRF2, IRF2BP1, IRF2BPL, IRF3, IRF5, IRF7, ISG20, ITFG2, ITGA11, ITGA2B, ITGA4, ITGA6, ITGA7, ITGAD, ITGAL, ITGAM, ITGAV, ITGAX, ITGB1BP2, ITGB7, ITIH1, ITM2B,
ITPA, ITPK1, ITPR1, IVNS1ABP, JAK2, JARID2, JDP2, JMJD1C, JSRP1, JUNB, JUP, KANK1, KAT2A, KAT5, KATNAL1, KCNA7, KCNAB2, KCNC1, KCNG4, KCNJ18, KCNN3, KCNQ5, KCTD17, KCTD21, KCTD6,
KDM1A, KDM2A, KDM3B, KDM4C, KEAP1, KHK, KHNYN, KIAA0586, KIAA1191, KIAA1549, KIF18B, KIF20B, KIF3B, KIFC1, KIFC3, KLF10, KLF12, KLF13, KLF16, KLF7, KLHDC1, KLHDC10, KLHL22, KLHL27, KLHL28,
KLHL33, KLHL36, KLHL9, KNTC1, KPNA2, KPNA4, KPNA5, KPNB1, KPRP, KRAS, KRCC1, KREMEN2, KRI1, KRT13, KRT71, L3MBTL2, LACTB, LAIR1, LAMC1, LAMP1, LAMTOR2, LAPTM5, LASP1, LAT2, LCE3A,
LCOR, LCP1, LCP2, LDB1, LDB3, LDHB, LEKR1, LEPROT, LFNG, LGALS1, LGALS12, LGALS2, LGALS4, LGALS9, LGALS9C, LGR5, LILRA4, LILRA5, LIMK1, LIN7A, LIPK, LLPH, LMBR1, LMBR1L, LMNA,
LMNB2, LMO4, LMTK2, LNX1, LOC729966, LPAR5, LPAR6, LPCAT1, LPCAT2, LPP, LPXN, LRCH1, LRG1, LRIG2, LRP10, LRRC25, LRRC45, LRRC46, LRRC8B, LRRC8D, LRRFIP2, LRRK1, LRRK2, LRSAM1, LRTOMT,
LSM2, LSM4, LSM5, LST1, LTA4H, LTBR, LTC4S, LUZP1, LY6K, LYL1, LYN, LYPD8, LYPLAL1, LYRM1, LYRM2, LYST, LYZ, LZTFL1, M6PR, MAB21L1, MACC1, MAD2L1, MAGOHB, MAK, MAML2,
MAN1A2, MAN1C1, MAN2B2, MANBA, MANF, MAP1LC3B, MAP1LC3B2, MAP2K3, MAP3K1, MAP3K14, MAP3K8, MAP4K3, MAP7, MAPK10, MAPK14, MAPK1IP1L, MAPKAPK2, MAPKAPK3, MAPRE2, MARCKSL1, MARK2, MARVELD1, MAT2A, MATK, MATR3,
MB21D2, MBD4, MBD5, MBD6, MBNL3, MBTD1, MC1R, MCAM, MCCC1, MCFD2, MCL1, MCM3, MCM5, MCM7, MCOLN1, MCTP1, MCTS1, MDC1, MDH2, MED1, MED13L, MED14, MED15, MED30, MED7,
MED8, MEF2A, MEF2D, MEFV, MEGF11, MEGF6, MEIS2, MEMO1, MEN1, MEPCE, MERTK, METAP1, METAP2, METTL23, MFN2, MFNG, MFSD6, MGA, MGAT1, MGAT2, MGAT4B, MGAT5B, MGRN1, MICA, MIER1,
MIF, MILR1, MIS18BP1, MITF, MKI67, MKKS, MKLN1, MLEC, MLH1, MLKL, MLLT10, MLLT6, MLST8, MLX, MLXIP, MMP16, MMP2, MMP25, MMRN2, MNAT1, MNDA, MNT, MOB1A, MOB1B, MON1B,
MORC3, MORF4L1, MOSPD1, MPDU1, MPO, MPPE1, MR1, MRC2, MRFAP1, MRFAP1L1, MRPL1, MRPL17, MRPL24, MRPL27, MRPL42, MRPL44, MRPL49, MRPL53, MRPS10, MRPS18B, MRPS18C, MS4A14, MS4A4A, MS4A6A, MS4A7,
MSANTD2, MSH3, MSL1, MSL2, MSL3, MSRB1, MSTO1, MT1H, MTF1, MTHFD2, MTIF3, MTMR14, MTMR4, MTMR6, MTPN, MUS81, MX2, MXD4, MYADM, MYBBP1A, MYBPH, MYBPHL, MYD88, MYH11, MYH15,
MYH9, MYL12B, MYL6, MYLK4, MYNN, MYO1G, MYO5A, MYOF, MZF1, MZT1, N4BP1, N4BP2, NAA60, NAALADL1, NAB2, NACA, NAGA, NAIF1, NAMPT, NANS, NAP1L4, NAT1, NAV1, NBEAL2, NBPF1,
NBR1, NCAM1, NCAPH, NCEH1, NCF2, NCF4, NCK1, NCKAP1L, NCOR2, NCSTN, NDFIP2, NDUFA13, NDUFA2, NDUFA7, NDUFAF3, NDUFB6, NDUFB9, NDUFV1, NDUFV3, NEK3, NEK6, NEMF, NF1, NFAM1, NFATC4,
NFE2L2, NFIC, NFKB1, NFKB2, NFKBIA, NFKBIL1, NFYC, NGDN, NGFR, NGLY1, NGRN, NHP2, NHSL3, NIF3L1, NIP7, NIPBL, NIPSNAP1, NIT2, NKG7, NLGN3, NLN, NLRC4, NLRP12, NLRP3, NME1-NME2,
NME2, NOA1, NOD1, NOL11, NOL12, NOL3, NOL6, NOL7, NOS3, NOSIP, NPAS1, NPBWR2, NPEPPS, NPFF, NPPC, NR1D2, NR2F2, NR3C1, NRARP, NRBF2, NRGN, NRM, NRSN2, NSD1, NSFL1C,
NT5DC1, NT5M, NTNG2, NTS, NTSR1, NUCB1, NUDT13, NUDT15, NUDT17, NUDT19, NUDT3, NUP153, NUP155, NUP160, NUP214, NUP35, NVL, NXF1, NXPE3, OAS1, OAS3, OAZ1, OCSTAMP, ODF2, ODF4,
OGFOD2, OGFR, OLA1, OLIG1, OMA1, OPA1, OR11G2, OR1D5, OR2AE1, OR52I1, OR52W1, OR6P1, ORAI3, ORC4, OS9, OSBPL11, OSBPL2, OSCAR, OSGEPL1, OSGIN1, OSGIN2, OSM, OSTF1, OTOA, OTOP2,
OTUB1, OTUD6B, OXA1L, OXER1, OXLD1, OXR1, OXSR1, P2RX1, P2RX5, P2RY11, P2RY13, P2RY14, P2RY6, PAAF1, PABPC1, PACSIN2, PADI2, PAFAH1B2, PAIP2, PAK2, PALD1, PAN3, PANK2, PANK3, PAPOLA,
PAQR7, PARP11, PARP4, PARP8, PARVB, PARVG, PATZ1, PAX6, PBX2, PCBD2, PCBP2, PCDH12, PCDHGB1, PCED1A, PCED1B, PCF11, PCK2, PCM1, PCMT1, PCNP, PCSK7, PCYOX1L, PCYT1A, PDCD10, PDCD6,
PDE4A, PDIA3, PDIA5, PDLIM2, PDSS2, PDXP, PDYN, PEA15, PECAM1, PELI2, PELI3, PER2, PES1, PET100, PEX26, PEX6, PEX7, PFDN5, PGAM1, PGAM5, PGAP3, PGBD5, PGGT1B, PGK1, PGPEP1L,
PGS1, PHC2, PHEX, PHF14, PHF20, PHF23, PHGDH, PHIP, PHLDA2, PHOSPHO1, PHPT1, PHTF1, PI16, PI4K2A, PIAS1, PIBF1, PICALM, PIGF, PIGO, PIGS, PIGZ, PIK3AP1, PIK3CD, PIK3CG, PIK3R1,
PIK3R3, PIK3R4, PIK3R5, PILRA, PIM3, PIN4, PIPOX, PISD, PITPNM1, PITRM1, PIWIL4, PKIB, PKM, PKN1, PLA2G2C, PLAGL1, PLAU, PLCB2, PLCG2, PLD4, PLEC, PLEK, PLEKHA4, PLEKHF1, PLEKHG1,
PLEKHG3, PLEKHG4, PLEKHO2, PLK1, PLOD1, PLSCR1, PLXDC1, PLXNA2, PLXNB1, PLXNC1, PMFBP1, PML, PMVK, PNISR, PNKP, PNP, PNPLA4, PNPLA8, POC5, PODXL2, POGZ, POLD1, POLD4, POLG, POLQ,
POLR1D, POLR2G, POLR3B, POLR3C, POLR3D, POLR3GL, POM121, POM121C, POMP, PON2, POP4, POR, PPARA, PPBP, PPCDC, PPCS, PPFIA1, PPFIBP1, PPIB, PPIG, PPIL2, PPM1B, PPM1G, PPM1M, PPP1CB,
PPP1CC, PPP1R11, PPP1R12C, PPP1R14B, PPP1R15A, PPP1R18, PPP1R7, PPP1R9B, PPP2R1A, PPP2R5A, PPP2R5C, PPP3R1, PPP4C, PPRC1, PQBP1, PRAM1, PRAME, PRB2, PRCP, PRDM1, PRDM2, PRDM4, PRG3, PRIM2, PRKAA1,
PRKAB1, PRKAG1, PRKAG2, PRKAR1A, PRKCB, PRKCD, PRKD2, PRL, PROCA1, PROCR, PROP1, PROS1, PROX2, PRP4K, PRPF4, PRPH, PRPS1, PRR14L, PRR15, PRR15L, PRR3, PRRC2C, PRRX1, PRSS36, PRTN3,
PSAP, PSD4, PSEN1, PSIP1, PSMA4, PSMB3, PSMB4, PSMB5, PSMB8, PSMC3IP, PSMC5, PSMD13, PSMD4, PSMD6, PSMD7, PSTPIP1, PTAFR, PTBP3, PTCH1, PTDSS1, PTGER4, PTGR2, PTGS1, PTK2B, PTK6,
PTP4A2, PTPN1, PTPN12, PTPN18, PTPN2, PTPN22, PTPN23, PTPN4, PTPN6, PTPN7, PTPRC, PTPRCAP, PTPRH, PTRH2, PTX3, PURB, PXN, PYCARD, PYGL, PYROXD1, QPRT, QRFP, QRICH1, QSOX1, QTMAN,
RAB11FIP1, RAB17, RAB18, RAB1A, RAB1B, RAB20, RAB2A, RAB32, RAB33A, RAB37, RAB3GAP2, RAB5A, RAB5C, RAB6C, RAB7A, RAB8A, RAB8B, RABGEF1, RABL2B, RAC1, RAC2, RAD1, RAD23B, RAD51C, RAD52,
RAET1G, RALB, RALGDS, RANBP2, RANBP9, RANGAP1, RAPGEF3, RAPGEF6, RARS2, RASAL3, RASGRP2, RASGRP4, RASSF1, RASSF2, RASSF5, RASSF8, RB1, RBBP4, RBL2, RBM14, RBM25, RBM3, RBM34, RBM38, RBMS3,
RBP3, RBPJ, RBPMS2, RCAN1, RCC2, RCOR3, REEP5, RELL1, RELT, REPIN1, RER1, RESP18, RETN, RFC1, RFC4, RFC5, RFTN1, RFX8, RFXANK, RGL2, RGS1, RGS10, RGS14, RGS18, RGS19,
RGS2, RGS3, RHOBTB3, RHOG, RHOJ, RIC8A, RILPL2, RIN3, RINL, RINT1, RIOK2, RMI1, RMND1, RNASE2, RNASE3, RNASE6, RNF111, RNF114, RNF125, RNF13, RNF14, RNF145, RNF166, RNF167, RNF168,
RNF169, RNF19A, RNF20, RNF38, RNF4, RNGTT, RNPEP, ROCK2, ROPN1L, RP2, RPA2, RPAP3, RPE, RPL13, RPL15, RPL18A, RPL22, RPL22L1, RPL26, RPL27, RPL27A, RPL28, RPL35, RPL36A, RPL37,
RPL37A, RPL38, RPL41, RPL6, RPL7, RPL9, RPP25L, RPRD2, RPS11, RPS13, RPS15, RPS18, RPS19, RPS19BP1, RPS21, RPS25, RPS27A, RPS3, RPS3A, RPS6, RPS6KA1, RPS6KC1, RRAGD, RREB1, RRM2B,
RRP12, RRP7A, RSBN1, RSL1D1, RSL24D1, RSPH3, RTCA, RTN4, RTTN, RUFY1, RUFY4, RUNX1, RUSC1, RUVBL1, RWDD3, RXRB, S100A11, S100A2, S100A4, S100A8, S100A9, S100B, S100P, S100Z, S1PR4,
SAFB2, SAMD10, SAMD8, SAMSN1, SAP30L, SARNP, SART3, SASH3, SASS6, SAT1, SATB2, SCAF11, SCAMP1, SCAMP3, SCAMP5, SCARA5, SCARB1, SCFD2, SCG3, SCIMP, SCLT1, SCLY, SCN5A, SCNM1, SCP2,
SCRT2, SDC2, SDHAF1, SDHC, SDS, SEC11A, SEC14L1, SEC22B, SEC23IP, SEC24A, SEC24B, SEC24C, SECISBP2L, SELPLG, SEMA4B, SEMA5B, SEMA7A, SENP5, SENP7, SERINC1, SERINC5, SERP1, SERPINB1, SERPINH1, SET,
SETD7, SETDB1, SETDB2, SETX, SEZ6L, SEZ6L2, SF1, SF3B1, SF3B4, SFI1, SFR1, SFT2D3, SFXN3, SGTA, SH2B2, SH2B3, SH2D3C, SH3BGR, SH3BGRL3, SH3BP1, SH3BP2, SH3TC1, SHKBP1, SHOC2, SHQ1,
SIGLEC10, SIGLEC12, SIGLEC5, SIGLEC6, SIPA1, SIPA1L3, SIRAL2, SIRPB1, SIRPB2, SIRPG, SIX3, SLA2, SLAIN1, SLAMF6, SLAMF7, SLC12A2, SLC12A4, SLC12A6, SLC12A9, SLC15A3, SLC16A2, SLC16A3, SLC16A5, SLC17A5, SLC17A9,
SLC1A1, SLC1A4, SLC1A5, SLC22A15, SLC25A12, SLC25A15, SLC25A16, SLC25A23, SLC25A28, SLC25A30, SLC25A33, SLC25A34, SLC25A45, SLC26A6, SLC27A3, SLC29A2, SLC2A5, SLC30A6, SLC30A9, SLC35A5, SLC35B2, SLC35B3, SLC36A1, SLC38A10, SLC39A11,
SLC39A13, SLC39A8, SLC43A1, SLC43A3, SLC44A2, SLC4A3, SLC4A4, SLC4A8, SLC50A1, SLC5A10, SLC67A1, SLC67A2, SLC6A6, SLC7A6OS, SLC7A7, SLC8A1, SLFN13, SLK, SLTM, SMAD2, SMAP2, SMARCA2, SMARCA4, SMARCAL1, SMARCD2,
SMC5, SMCR8, SMG7, SMUG1, SMURF2, SNAP23, SNAPC5, SNF8, SNN, SNRNP35, SNRNP48, SNRPD2, SNRPD3, SNTB2, SNUPN, SNX10, SNX17, SNX2, SNX22, SNX3, SNX30, SNX6, SNX8, SOCS4, SON,
SORD, SP100, SP110, SP3, SPAST, SPATC1, SPCS3, SPEG, SPEN, SPHK2, SPI1, SPINK9, SPN, SPNS3, SPP1, SPPL2A, SPR, SPRED1, SPRED2, SPRTN, SPRY1, SPRY2, SPRYD7, SPTAN1, SPTLC1,
SPTLC3, SQLE, SRA1, SRCAP, SRD5A1, SREBF1, SRF, SRFBP1, SRP72, SRRT, SRSF10, SRSF4, SRSF7, SRSF8, SSBP1, SSH3, ST20-MTHFS, ST6GALNAC4, ST8SIA4, STAG2, STAM2, STAMBP, STAMBPL1, STAP1, STARD3,
STARD3NL, STAT2, STAT6, STAU1, STEAP3, STK11, STK11IP, STK16, STK38, STK38L, STK4, STK40, STOM, STOML1, STOML2, STRA6, STRADA, STT3B, STX10, STX11, STX12, STX5, SUCO, SULT6B1, SUMF1,
SUMO1, SUN2, SUPT4H1, SWI5, SYAP1, SYK, SYN2, SYNCRIP, SYS1, SYT11, SYTL1, SYTL3, SZRD1, TACC1, TACC3, TADA2A, TAF10, TAF13, TAF15, TAF5, TAF6L, TAF7, TAGAP, TALDO1, TANK,
TAX1BP1, TBC1D1, TBC1D10B, TBC1D10C, TBC1D17, TBC1D25, TBC1D4, TBC1D8, TBCC, TBCCD1, TBKBP1, TBXAS1, TCEANC, TCEANC2, TCHP, TCIRG1, TCOF1, TCP1, TCP11, TDG, TDP1, TDRD3, TEC, TEP1, TESPA1,
TEX30, TFAM, TFAP4, TFCP2L1, TFEC, TFF1, TFG, TGDS, TGFA, TGIF2, TGOLN2, TGS1, THAP1, THAP2, THAP9, THOC6, THUMPD3, TICAM2, TIFA, TIGD3, TIMM10, TIMM17A, TIMM8A, TIMM8B, TIMP3,
TIPE1, TIRAP, TLK1, TLN1, TLR1, TLR4, TLR6, TLR9, TM2D1, TM2D3, TM6SF1, TM9SF1, TM9SF2, TMA16, TMBIM4, TMBIM6, TMC8, TMCC1, TMCO1, TMCO4, TMED3, TMED5, TMED9, TMEM102, TMEM119,
TMEM123, TMEM126B, TMEM154, TMEM156, TMEM164, TMEM165, TMEM168, TMEM169, TMEM174, TMEM184C, TMEM187, TMEM191C, TMEM192, TMEM202, TMEM216, TMEM234, TMEM235, TMEM33, TMEM37, TMEM39A, TMEM87B, TMEM91, TMEM9B, TMOD2, TMOD3,
TMOD4, TMPO, TMPPE, TMPRSS11D, TMPRSS6, TMSB10, TMT1A, TMX1, TNF, TNFAIP8, TNFAIP8L2-SCNM1, TNFRSF1A, TNFRSF1B, TNFSF10, TNFSF13, TNFSF13B, TNFSF14, TNFSF9, TNIP1, TNK2, TNNC1, TNNI2, TNNI3, TNPO1, TNPO2,
TNPO3, TNRC18, TOB2, TOPBP1, TOR1AIP1, TOR1B, TOR2A, TOR4A, TOX4, TP53BP1, TPCN2, TPD52L2, TPH2, TPM1, TPM2, TPM3, TPP2, TPRN, TRAF1, TRAF3, TRAF3IP3, TRAF7, TRAFD1, TRAK2, TRAM1,
TRAPPC10, TRAPPC11, TRAPPC12, TRAPPC3, TRAPPC5, TRAPPC6B, TRAPPC8, TRAPPC9, TREML2, TRIAP1, TRIB1, TRIB3, TRIM13, TRIM25, TRIM28, TRIM31, TRIM33, TRIM34, TRIM38, TRIM41, TRIM52, TRIM72, TRIM8, TRIP10, TRIP6,
TRMT10A, TRMT112, TRMT2A, TRMT6, TRNT1, TRPM2, TRPT1, TRPV2, TRRAP, TRUB1, TSC22D3, TSC22D4, TSEN34, TSEN54, TSG101, TSHR, TSHZ1, TSLIG1, TSNAXIP1, TSPAN1, TSPAN15, TSPAN32, TSPAN4, TST, TSTD3P,
TTC1, TTC14, TTC32, TTC9C, TTL, TTLL1, TTLL13, TTLL4, TTYH2, TTYH3, TUBA1C, TUBA4B, TUBA8, TUBB, TUBB3, TUBGCP3, TUSC2, TUT1, TWF1, TXLNA, TXN2, TXNDC11, TXNIP, TXNL4B, TXNRD3,
TYK2, TYROBP, U2AF1L4, UBAC2, UBAP1, UBAP2, UBAP2L, UBC, UBE2D3, UBE2E1, UBE2G1, UBE2S, UBE3C, UBE4A, UBP1, UBQLN1, UBR2, UBR7, UBTD1, UBXN1, UBXN6, UBXN8, UCHL5, UCP2, UFC1,
UFL1, UFM1, UGGT1, UGT3A1, UHRF2, ULK4, UMODL1, UNC45A, UNC93B1, UNK, UPF2, UPF3A, UPP1, UPRT, USE1, USF1, USP12, USP15, USP16, USP20, USP3, USP32, USP39, USP4, UTP23,
UTP3, UVRAG, VAC14, VAMP2, VAMP3, VAMP5, VAMP8, VASP, VAV1, VGLL4, VILL, VIPR1, VKORC1, VNN1, VNN2, VPS13B, VPS26A, VPS29, VPS36, VPS37C, VPS39, VPS45, VPS4A, VPS4B, VPS54,
VPS72, VPS8, VTA1, VTN, VWA3B, WBP2, WDR25, WDR37, WDR43, WDR53, WDR55, WDR70, WDR81, WDR86, WDR89, WDR90, WDSUB1, WDTC1, WFDC10A, WIPF1, WIPI2, WNK1, WNT10B, WNT5B, WT1,
XIAP, XKR7, XPO1, XRN2, XXYLT1, YBEY, YBX1, YEATS2, YES1, YIF1B, YJEFN3, YPEL3, YTHDF3, YWHAB, YWHAZ, ZBED11, ZBTB1, ZBTB12, ZBTB16, ZBTB32, ZBTB37, ZBTB45, ZBTB5, ZBTB6, ZBTB7A,
ZC3H10, ZC3H11A, ZC3H13, ZC3H7A, ZC3H7B, ZC3H8, ZCCHC8, ZDHHC17, ZDHHC5, ZFAND2A, ZFAND3, ZFAND5, ZFAT, ZFP64, ZFX, ZFYVE1, ZFYVE19, ZFYVE26, ZGPAT, ZKSCAN4, ZKSCAN5, ZMAT3, ZMYND19, ZMYND8, ZNF114,
ZNF121, ZNF140, ZNF142, ZNF16, ZNF160, ZNF169, ZNF175, ZNF182, ZNF184, ZNF189, ZNF195, ZNF212, ZNF213, ZNF221, ZNF224, ZNF225, ZNF226, ZNF227, ZNF234, ZNF235, ZNF24, ZNF248, ZNF267, ZNF274, ZNF280C,
ZNF318, ZNF333, ZNF335, ZNF33A, ZNF341, ZNF35, ZNF350, ZNF362, ZNF366, ZNF384, ZNF385A, ZNF395, ZNF397, ZNF41, ZNF430, ZNF438, ZNF44, ZNF441, ZNF443, ZNF45, ZNF451, ZNF460, ZNF473, ZNF48, ZNF484,
ZNF490, ZNF496, ZNF497, ZNF512, ZNF518A, ZNF543, ZNF557, ZNF564, ZNF569, ZNF580, ZNF584, ZNF598, ZNF641, ZNF646, ZNF653, ZNF655, ZNF668, ZNF672, ZNF674, ZNF675, ZNF680, ZNF684, ZNF692, ZNF695, ZNF700,
ZNF708, ZNF736, ZNF74, ZNF766, ZNF768, ZNF77, ZNF780A, ZNF786, ZNF789, ZNF799, ZNF800, ZNF804A, ZNF808, ZNF81, ZNF83, ZNF846, ZNF862, ZNF92, ZNF93, ZNHIT1, ZSCAN20, ZSWIM6, ZWILCH

Study: PMID:23547873
